# CP 471474

Organism: Homo sapiens
Source: Probes & Drugs

Targets (4):
- MMP1 (matrix metallopeptidase 1): biochemical pActivity 5.92
- MMP13 (matrix metallopeptidase 13): biochemical pActivity 9.05
- MMP2 (matrix metallopeptidase 2): biochemical pActivity 9.15
- MMP9 (matrix metallopeptidase 9): biochemical pActivity 7.89
